iModulon: RpoN iModulon
Species: Pseudomonas aeruginosa PAO1
Database: iModulonDB, dataset precise364
Regulator: RpoN
Function: Starch and sucrose metabolism
Category: Carbon Source Utilization
Overlap with the known regulon: precision 93%, recall 84%
Method: independent component analysis of an RNA expression compendium
Expression variance explained: 0.94%

Member genes:
- PA0188: hypothetical protein [Function unknown]
- PA2134: hypothetical protein [Function unknown]
- PA2135: transporter [Inorganic ion transport and metabolism]
- PA2140: metallothionein [Function unknown]
- PA2141: hypothetical protein [Function unknown]
- PA2142: short-chain dehydrogenase [Lipid transport and metabolism]
- PA2143: hypothetical protein [Function unknown]
- glgP (PA2144): glycogen phosphorylase [Carbohydrate transport and metabolism]
- PA2146: hypothetical protein
- katE (PA2147): catalase HPII [Inorganic ion transport and metabolism]
- PA2148: hypothetical protein [Function unknown]
- PA2149: hypothetical protein
- PA2150: non-homologous end joining protein Ku [Replication, recombination and repair]
- PA2151: alpha-1,4-glucan:maltose-1-phosphate maltosyltransferase [Carbohydrate transport and metabolism]
- PA2152: trehalose synthase [Carbohydrate transport and metabolism]
- glgB (PA2153): 1,4-alpha-glucan branching protein GlgB [Carbohydrate transport and metabolism]
- PA2154: hypothetical protein [Function unknown]
- PA2155: cardiolipin synthase 2 [Lipid transport and metabolism]
- PA2156: hypothetical protein [Replication, recombination and repair]
- PA2157: hypothetical protein [Function unknown]
- PA2158: alcohol dehydrogenase [Energy production and conversion]
- PA2159: hypothetical protein [Function unknown]
- PA2160: glycosyl hydrolase [Carbohydrate transport and metabolism]
- PA2161: hypothetical protein [Function unknown]
- PA2162: malto-oligosyltrehalose synthase [Carbohydrate transport and metabolism]
- PA2163: 4-alpha-glucanotransferase [Carbohydrate transport and metabolism]
- PA2164: glycosyl hydrolase [Carbohydrate transport and metabolism]
- PA2165: glycogen synthase [Carbohydrate transport and metabolism]
- PA2166: hypothetical protein [Function unknown]
- PA2169: hypothetical protein [Function unknown]
- PA2170: hypothetical protein [Function unknown]
- PA2171: hypothetical protein [Function unknown]
- PA2172: hypothetical protein [Amino acid transport and metabolism]
- PA2173: hypothetical protein [Function unknown]
- PA2173a: hypothetical protein
- PA2175: hypothetical protein
- PA2178: hypothetical protein [Function unknown]
- PA2179: hypothetical protein [Translation, ribosomal structure and biogenesis]
- PA2180: hypothetical protein [Function unknown]
- PA2183: hypothetical protein [Function unknown]
- PA2184: hypothetical protein [Function unknown]
- PA2187: hypothetical protein [Function unknown]
- PA2190: hypothetical protein [Function unknown]
- PA2192: hypothetical protein [Function unknown]
- PA3274: hypothetical protein
